Organism: Caenorhabditis elegans
Source: WormEnrichr library Anatomy GeneRIF Predicted zscore
Set type: genes predicted for the term from their co-expression with genes already linked to it

Genes (200):
abi-1 acs-13 air-1 aka-1 alg-5 algn-9 ani-1 apx-1 atx-3 B0261.7 C01G8.1 C04B4.2 C08F8.3 C16C10.1 C16C8.12 C27C12.3 C27D9.1 C48B4.9 C50B6.3 C50E3.5 cbd-1 ccz-1 cdc-25.1 cdc-48.1 ced-3
ced-4 cey-3 cgh-1 chin-1 cpb-3 cpg-1 cpna-3 cutc-1 cyb-2.1 cyb-2.2 cyk-7 D1044.6 daf-18 deps-1 dgtr-1 dscc-1 dvc-1 edc-3 egg-3 egg-6 ent-5 F02E8.4 F07H5.10 F19B10.5 F23D12.2
F26G5.1 F31F6.2 F41G3.6 F48A11.4 F55A11.7 F55A12.5 F56C9.3 fbxa-170 fbxa-215 fsn-1 gei-14 gex-5 gla-3 gld-3 glp-1 gon-14 gpd-1 gpd-4 gras-1 gtbp-1 gyg-2 H04D03.2 hmg-12 hmp-2 hpo-40
hpr-17 hrde-1 hrde-2 hrpk-1 hxk-1 icp-1 ima-2 ing-3 inx-14 inx-22 K09E3.7 K12D12.5 kin-4 let-99 lotr-1 lsl-1 M01E5.3 marc-3 meg-1 meg-2 meg-3 meg-4 memi-1 memi-2 memi-3
mes-1 mex-1 mex-5 mex-6 mina-1 mip-1 mip-2 mre-11 mrp-4 neg-1 nemp-1 nos-1 npp-9 num-1 oma-2 ooc-3 oops-1 orc-1 osta-3 pak-2 pdp-1 pgap-1 pgm-3 picc-1 pie-1
pig-1 pigc-1 plk-1 pos-1 ptr-2 puf-11 puf-3 puf-5 puf-6 puf-7 pup-2 pzf-1 R02F2.4 R04D3.3 R05H10.3 R06C7.2 rad-51 rad-54.L ran-3 rcor-1 rmd-1 rmh-1 rml-1 rnp-8 rpn-1
rpt-1 rpt-5 samp-1 sel-11 skr-17 snpc-1.2 spn-4 sqv-5 sqv-7 srdf-3 sumv-1 sun-1 sup-17 supr-1 szy-4 T09B9.1 T12C9.7 T13F2.6 T22D1.5 tag-266 tbc-20 tbp-1 tcab-1 tdpt-1 trcs-1
trcs-2 tric-1B.2 uba-1 ucp-4 unc-71 usip-1 vps-39 W05F2.3 W06B4.1 wago-1 wago-4 wdr-4 wdr-5.3 wee-1.3 xnd-1 Y18D10A.11 Y50D4C.6 Y57A10A.31 Y73B6BL.23 zif-1 zipt-11 zipt-7.1 ZK616.5 zwl-1 zyg-11

Gene set: blastopore
